PD226561
Homo sapiens, Probes & Drugs

Targets (6):
- AMPC: biochemical pActivity 4.2
- FFP: biochemical pActivity 4.6
- KDM4E (lysine demethylase 4E): biochemical pActivity 4.6
- LMNA (lamin A/C): biochemical pActivity 4.45
- MAPT (microtubule associated protein tau): biochemical pActivity 4.9
- RORC (RAR related orphan receptor C): biochemical pActivity 5.1
